Kinase: RAF1 (Raf-1 proto-oncogene, serine/threonine kinase)
Species: Homo sapiens
Database: KEA3, NetworKIN library
Content: substrates predicted by NetworKIN

Predicted substrates (393):
AANAT, AATF, ABI1, ADCY2, ADCY6, ADRM1, AGTR1, AIFM1, AKT1, AKT2, ALMS1, ANAPC1, ANKLE2, AP003355.2, APBB1IP, APC, AR, ARAF, ARHGAP29, ARHGDIA, ARHGEF6, ARHGEF7, ARID1A, ARRB2, ATF2,
ATM, AURKB, BAD, BAG3, BAIAP2, BCL2, BCL2L1, BCL2L11, BCR, BECN1, BIRC2, BLNK, BNIP3, BRAF, BRCA1, CAMK2B, CARD11, CAV2, CBX4, CBY1, CCNB1, CCND1, CCND3, CCNE2, CDC25A,
CDC25B, CDC25C, CDC37, CDC37L1, CDCA8, CDH1, CDK10, CDK16, CDK4, CDK6, CDKN1B, CEACAM1, CEBPB, CEP135, CEP152, CEP43, CFLAR, CHEK1, CHUK, CLASP1, CNKSR2, CPS1, CREB1, CRK, CRTC2,
CSNK1D, CSNK2A1, CTNNB1, CTNND1, DMWD, DNAJC5, DNAJC6, DNM2, DOCK1, DOCK5, DOCK6, DOK3, DUSP1, DUSP6, DYNC1H1, E2F1, ECT2, EEF1A1, EGFR, EGR1, EIF2AK1, EIF2AK3, EIF4EBP1, ELK1, EP300,
EPHA2, EPN1, EPS15L1, EPS8, ERBB2, ERBB3, ESR1, ESR2, ETS2, ETV4, FES, FGD1, FGF2, FHOD1, FLT1, FNTA, FOS, FOSL1, FOSL2, FOXO1, FOXO3, FOXO4, FRMPD4, FRS2, FYN,
GAB2, GIGYF1, GOLGA5, GRB10, GRB14, GRB2, GRIN2A, GRIN2B, GSK3A, HDAC1, HDAC4, HGS, HIF1A, HMGA2, HRAS, HSF1, HSP90AA1, HSP90AB1, HSPA4, HSPA5, HSPA8, HSPB6, HSPD1, IGF1R, IKBKB,
IL6ST, ILK, INCENP, INSR, INTS10, IPMK, IQGAP1, IRAK1, IRS1, IRS2, ITGA4, ITGB1BP1, ITGB2, ITGB4, ITPR3, ITSN1, ITSN2, JAK1, JAK2, JAK3, JUN, JUNB, JUND, KCNAB2, KHDRBS1,
KIDINS220, KIF23, KIT, KRT18, KRT19, KRT8, KSR1, KSR2, LAMC2, LCK, LCP2, LIMK1, LMNA, LNPEP, LRPAP1, LRRC7, LSP1, LYN, MAP2K1, MAP2K2, MAP2K4, MAP3K1, MAP3K5, MAP3K8, MAP4,
MAPK1, MAPK10, MAPK14, MAPK3, MAPK7, MAPK8, MAPK8IP1, MAPK8IP3, MAPK9, MAPKAP1, MARCKS, MATR3, MCL1, MDM4, MEF2D, MPZL1, MRE11, MTOR, MYC, MYCN, MYLK, MYO18A, NADK, NCK2, NDRG1,
NDRG2, NEDD1, NEFL, NF1, NF2, NFATC2, NFYA, NOS1, NOS3, NUMB, OIP5, ORC2, PAK2, PAK4, PAK5, PAK6, PARD3, PARP1, PAWR, PBK, PDE3A, PDE4A, PDE4B, PDE4C, PDE4D,
PDGFRA, PDGFRB, PDK1, PDPK1, PEBP1, PGR, PHB1, PHKA2, PI3, PIK3R1, PIN1, PLA2G4A, PLD1, PLEK, PLK1, PLK4, PPARGC1A, PPFIA1, PPP1CC, PPP1R9B, PPP2R1A, PPP2R5A, PPP2R5C, PPP3CA, PRKACA,
PRKACG, PRKAR2A, PRKCA, PRKCD, PRKCE, PRKCG, PRKCH, PRKCI, PRKCQ, PRKCZ, PRKD1, PRKX, PRPF6, PSMA4, PSMA5, PSMB6, PSMC5, PTGS2, PTK2B, PTPN3, PXN, RAF1, RALA, RAP1A, RAPGEF2,
RAPGEF4, RAPGEF6, RASA3, RASGRF1, RASGRF2, RASGRP1, RASGRP3, RASSF1, RASSF5, RB1, RBBP6, RBBP8, RBL2, RBM7, RCAN1, RELA, RGL3, RGS3, RHOA, RICTOR, RIF1, RIN1, RIPK2, RLF, RMDN3,
RPS6, RPS6KB1, RPTOR, S1PR1, SETD2, SFN, SGO1, SGTA, SGTB, SH3GL2, SH3KBP1, SH3RF3, SIRPA, SLC1A1, SLC2A4, SLC30A1, SORBS3, SOS1, SP1, SPRED1, SPRY2, SPRY4, SPTBN1, SQSTM1, SRC,
SRGAP1, SRGAP3, SSH1, STAT1, STAT3, STAT5A, STK11, STK3, STUB1, SUPT7L, SYK, TBC1D4, TEC, TERF2IP, TESK1, TGFBR1, THRA, THRB, TJP1, TNIK, TP53, TRPV1, TSC1, TSC2, USP8,
VDAC1, VDR, VIM, VRK2, WASF2, WIPF1, WWC1, WWTR1, XIAP, XPO1, YES1, YWHAB, YWHAH, YWHAQ, YWHAZ, ZFP36, ZHX2, ZNF217
